synaptic vesicle endosomal processing
Homo sapiens, Gene Ontology annotations

The process in which synaptic vesicles fuse to the presynaptic endosome followed by sorting of synaptic vesicle components and budding of new synaptic vesicles.

Identifier: GO:0099532
Synonyms: synaptic vesicle processing via endosome
Parent terms: is a endosomal transport
Child terms with annotated genes: synaptic vesicle to endosome fusion (2); synaptic vesicle recycling via endosome (6)
Aspect: biological process
Evidence codes: IEA electronic annotation

Genes annotated directly (1):
- RAB11A (RAB11A, member RAS oncogene family): involved in, IEA

Further genes annotated to more specific terms (8):
BLOC1S6, AP3D1, BTBD8, ITSN1, EEA1, STX6, AP1G1, ITSN2
